Massoutiera mzabi: curated Gene Ontology annotations
Source: UniProt-GOA
Evidence codes: ISS sequence or structural similarity

mitochondrial inner membrane (cellular component, GO:0005743)
- MT-CYB (Cytochrome b): located in, ISS
